response to fluoride
Homo sapiens, Gene Ontology annotations

Any process that results in a change in state or activity of a cell or an organism (in terms of movement, secretion, enzyme production, gene expression, etc.) as a result of a fluoride stimulus.

Identifier: GO:1902617
Parent terms: is a response to chemical
Child terms with annotated genes: cellular response to fluoride (2)
Aspect: biological process
Evidence codes: IEA electronic annotation

Genes annotated directly: involved in, IEA (4):
- ASPN (asporin)
- ATG5 (autophagy related 5)
- COL1A1 (collagen type I alpha 1 chain)
- FIS1 (fission, mitochondrial 1)

Further genes annotated to more specific terms (1):
- PLCB1 (phospholipase C beta 1)
